# Peripheral pulmonary artery stenosis

Organism: Homo sapiens
Source: Human Phenotype Ontology gene annotations

Stenosis of a peripheral branch of the pulmonary artery.

Genes with this phenotype in their diseases (43):
- LIMK1 (LIM domain kinase 1): Williams syndrome (ORPHA:904, frequent)
- METTL27 (methyltransferase like 27): Williams syndrome (ORPHA:904, frequent)
- EFEMP2 (EGF-like fibulin extracellular matrix protein 2): Autosomal recessive cutis laxa type 1 (ORPHA:90349, frequent)
- TAOK1 (TAO kinase 1): developmental delay with or without intellectual impairment or behavioral abnormalities (OMIM:619575, 1/20)
- PIGL (phosphatidylinositol glycan anchor biosynthesis class L): CHIME syndrome (OMIM:280000)
- NAA10 (N-alpha-acetyltransferase 10, NatA catalytic subunit): Ogden syndrome (OMIM:300855, 1/8)
- GTF2I (general transcription factor IIi): Williams syndrome (ORPHA:904, frequent)
- NOTCH2 (notch receptor 2): Alagille syndrome due to a NOTCH2 point mutation (OMIM:610205)
- FBLN5 (fibulin 5): Autosomal dominant cutis laxa (ORPHA:90348, occasional); Autosomal recessive cutis laxa type 1 (ORPHA:90349, frequent); cutis laxa, autosomal recessive, type 1A (OMIM:219100, 1/2)
- UBE2A (ubiquitin conjugating enzyme E2 A): X-linked intellectual disability, Nascimento type (ORPHA:163956, occasional)
- CLIP2 (CAP-Gly domain containing linker protein 2): Williams syndrome (ORPHA:904, frequent)
- VPS37D (VPS37D subunit of ESCRT-I): Williams syndrome (ORPHA:904, frequent)
- ALDH18A1 (aldehyde dehydrogenase 18 family member A1): Autosomal dominant cutis laxa (ORPHA:90348, occasional)
- CACHD1 (cache domain containing 1): Davis-Wells syndrome (OMIM:621566, 1/6)
- IFT43 (intraflagellar transport 43): cranioectodermal dysplasia 3 (OMIM:614099, 1/2)
- TBL2 (transducin beta like 2): Williams syndrome (ORPHA:904, frequent)
- FRYL (FRY like transcription coactivator): Pan-Chung-Bellen syndrome (OMIM:621049, 2/14)
- ELN (elastin): Autosomal dominant cutis laxa (ORPHA:90348, occasional); Williams syndrome (ORPHA:904, frequent); cutis laxa, autosomal dominant 1 (OMIM:123700, 1/1); 1 more
- EIF4H (eukaryotic translation initiation factor 4H): Williams syndrome (ORPHA:904, frequent)
- STX1A (syntaxin 1A): Williams syndrome (ORPHA:904, frequent)
- NCF1 (neutrophil cytosolic factor 1): Williams syndrome (ORPHA:904, frequent)
- RFC2 (replication factor C subunit 2): Williams syndrome (ORPHA:904, frequent)
- PIGN (phosphatidylinositol glycan anchor biosynthesis class N): Multiple congenital anomalies-hypotonia-seizures syndrome (ORPHA:280633, occasional)
- FGFR1 (fibroblast growth factor receptor 1): encephalocraniocutaneous lipomatosis (OMIM:613001)
- GTF2IRD2 (GTF2I repeat domain containing 2): Williams syndrome (ORPHA:904, frequent)
- DNAJC30 (DnaJ heat shock protein family (Hsp40) member C30): Williams syndrome (ORPHA:904, frequent)
- LTBP1 (latent transforming growth factor beta binding protein 1): Autosomal recessive cutis laxa type 1 (ORPHA:90349, frequent)
- JAG1 (jagged canonical Notch ligand 1): Deafness, Congenital Heart Defects, and Posterior Embryotoxon (OMIM:617992, 5/7); Alagille syndrome due to a JAG1 point mutation (OMIM:118450, 5/5)
- GGCX (gamma-glutamyl carboxylase): body skin hyperlaxity due to vitamin K-dependent coagulation factor deficiency (OMIM:610842, 1/1)
- CCNQ (cyclin Q): syndactyly-telecanthus-anogenital and renal malformations syndrome (OMIM:300707, 1/6)
- FKBP6 (FKBP prolyl isomerase family member 6 (inactive)): Williams syndrome (ORPHA:904, frequent)
- BCOR (BCL6 corepressor): Oculofaciocardiodental syndrome (ORPHA:2712, occasional)
- BUD23 (BUD23 rRNA methyltransferase and ribosome maturation factor): Williams syndrome (ORPHA:904, frequent)
- LTBP4 (latent transforming growth factor beta binding protein 4): cutis laxa with severe pulmonary, gastrointestinal and urinary anomalies (OMIM:613177, 1/4)
- PPP1CB (protein phosphatase 1 catalytic subunit beta): Noonan syndrome-like disorder with loose anagen hair 2 (OMIM:617506, 1/7)
- MGP (matrix Gla protein): Keutel syndrome (OMIM:245150)
- BAZ1B (bromodomain adjacent to zinc finger domain 1B): Williams syndrome (ORPHA:904, frequent)
- TMEM270 (transmembrane protein 270): Williams syndrome (ORPHA:904, frequent)
- SKIC3 (SKI3 subunit of superkiller complex): Trichohepatoenteric syndrome (ORPHA:84064, very rare)
- MLXIPL (MLX interacting protein like): Williams-Beuren syndrome (OMIM:194050, frequent)
- SKIC2 (SKI2 subunit of superkiller complex): Trichohepatoenteric syndrome (ORPHA:84064, very rare)
- PIGO (phosphatidylinositol glycan anchor biosynthesis class O): hyperphosphatasia with impaired intellectual development syndrome 2 (OMIM:614749, 1/3)
- GTF2IRD1 (GTF2I repeat domain containing 1): Williams syndrome (ORPHA:904, frequent)

Identifier: HP:0004969
Synonyms: Narrowing of peripheral lung artery; peripheral pulmonary stenosis; Peripheral pulmonic stenosis
Parent terms: is a Pulmonary artery stenosis
